interneuron migration from the subpallium to the cortex
Gallus gallus, Gene Ontology annotations

The directed movement of interneurons from the subpallium to the cortex during forebrain development.

Identifier: GO:0021830
Parent terms: is a substrate-independent telencephalic tangential interneuron migration
Aspect: biological process
Evidence codes: IEA electronic annotation

Genes annotated directly (1):
- ARL13B (ADP ribosylation factor like GTPase 13B): involved in, IEA
